microRNA set: LUZP6
Species: Homo sapiens
Database: miEAA, miRTarBase mature

microRNAs (3):
- hsa-miR-382-5p
- hsa-miR-1185-5p
- hsa-miR-136-5p
